Organism: Rattus norvegicus
Source: Gene Ontology annotations
Aspect: biological process
Evidence codes: IEP expression pattern

Genes annotated directly (2):
- Abcb1a (ATP binding cassette subfamily B member 1A): involved in, IEP PMID:20961954
- Pdia3 (protein disulfide isomerase family A, member 3): involved in, IEP PMID:19260726

GO term: cellular response to nonylphenol
Any process that results in a change in state or activity of a cell (in terms of movement, secretion, enzyme production, gene expression, etc.) as a result of a nonylphenol stimulus.
Identifier: GO:1904148
Parent terms: is a cellular response to chemical stimulus; is a response to nonylphenol
